Drugs and their targets in the Therapeutic Target Database (DSigDB)
Organism: Homo sapiens
Each line gives the genes, then the name.

inhibitor of ITGAV, ITGB3 -> CHEMBL437624
inhibitor of ITGAV, ITGB3 -> CHEMBL379911
inhibitor of ITGAV, ITGB3 -> CYCLORGDFV
inhibitor of ITGAV, ITGB3 -> CHEMBL557157
inhibitor of ITGAV, ITGB3 -> CHEMBL50106
inhibitor of ITGAV, ITGB3 -> CHEMBL540618
inhibitor of ITGAV, ITGB3 -> RGDechi
inhibitor of ITGAV, ITGB3 -> CHEMBL412767
inhibitor of ITGAV, ITGB3 -> CHEMBL402661
inhibitor of ITGAV, ITGB3 -> CHEMBL381589
inhibitor of ITGAV, ITGB3 -> CHEMBL206344
inhibitor of ITGAV, ITGB3 -> CHEMBL392303
inhibitor of ITGAV, ITGB3 -> Gly-arg-gly-asp-ser
inhibitor of ITGAV, ITGB3 -> CHEMBL534713
inhibitor of ITGAV, ITGB3 -> E[c(RGDyK)]2
inhibitor of ITGAV, ITGB3 -> CHEMBL203077
inhibitor of ITGAV, ITGB3 -> CHEMBL411863
inhibitor of ITGAV, ITGB3 -> CHEMBL429568
inhibitor of ITGAV, ITGB3 -> CHEMBL415188
inhibitor of ITGAV, ITGB3 -> CHEMBL540622
inhibitor of ITGAV, ITGB3 -> Isonipecotamide
inhibitor of ITGAV, ITGB3 -> CHEMBL203693
inhibitor of ITGAV, ITGB3 -> CHEMBL534712
inhibitor of ITGAV, ITGB3 -> CHEMBL410050
inhibitor of ITGAV, ITGB3 -> CHEMBL539850
inhibitor of ITGAV, ITGB3 -> c(RGDfV)
inhibitor of ITGAV, ITGB3 -> CHEMBL534934
inhibitor of ITGAV, ITGB3 -> Grgdspk
inhibitor of ITGAV, ITGB3 -> CHEMBL413898
inhibitor of ITGAV, ITGB3 -> CHEMBL270690
inhibitor of ITGAV, ITGB3 -> CHEMBL556402
inhibitor of ITGAV, ITGB3 -> CHEMBL534933
inhibitor of ITGAV, ITGB3 -> CHEMBL534711
inhibitor of ITGAV, ITGB3 -> c(Arg-Gly-Asp-D-Phe-Val)
inhibitor of ITGAV, ITGB3 -> CHEMBL270683
inhibitor of ITGAV, ITGB3 -> CHEMBL380434
inhibitor of ITGAV, ITGB3 -> CHEMBL383747
inhibitor of ITGAV, ITGB3 -> CHEMBL40929
antagonist of ITGB1; drug s of ITGB1 -> Valategrast HCl
inhibitor of ITGB1, ITGA4 -> CHEMBL506044
